Organism: Aspergillus nidulans FGSC A4
Source: Gene Ontology annotations
Aspect: molecular function
Evidence codes: IBA biological aspect of ancestor; IEA electronic annotation

Genes annotated directly (1):
- ANIA_03464: enables, IBA; IEA

GO term: protein-L-isoaspartate (D-aspartate) O-methyltransferase activity
Catalysis of the reaction: S-adenosyl-L-methionine + protein L-beta-aspartate = S-adenosyl-L-homocysteine + protein L-beta-aspartate methyl ester.
Identifier: GO:0004719
Parent terms: is a S-adenosylmethionine-dependent methyltransferase activity; is a protein carboxyl O-methyltransferase activity
